Organism: Homo sapiens
Source: Harmonizome dataset CCLE Cell Line Gene Mutation Profiles
Set type: cell line
Association: gene-cell line associations by mutation of gene in cell line
Measurement: gene mutation by hybrid capture sequencing

Genes (112):
AAK1 ADAM28 ADGRG4 AKAP12 AKAP9 ARID1A ATP8B1 ATR AURKC BAP1 BCL11B CACNB2 CDC42BPB CDC73 CDK11B CDK12 CEP43 CIC CLTCL1 CSNK1G1 CSPP1 CTBP2 CTNNB1 CUBN CXCL12
DAB1 DACH1 DLL1 DVL1 EDNRA EPHA4 EPHA6 ETV1 FLI1 FN1 FOXP1 GRIA3 GUCY2C HIPK3 HSP90B1 IL6ST ILK INPP5D ITGA10 ITPR1 ITPR2 JUNB KLK7 KMT2A LATS2
LRP1 LRP2 LRRC7 LZTR1 MAF MAML3 MAP3K1 MAP3K14 MAP3K4 MAP3K5 MAPKAPK3 MSH2 MUSK MYC MYH11 N4BP2 NAV3 NCAM1 NEDD9 NEK3 NEK5 NPR1 NR1H2 NR3C1 NTRK2
NUP214 OBSCN P2RX7 PAK2 PAX3 PDE4DIP PDGFRA PHF3 PIGU PIK3C2A PIK3CB PKDCC PMS1 PRAG1 PRKDC PXDN RAD50 RECQL4 ROCK1 SCYL3 SGK3 SOS1 SPEN STAT5A STK31
TBK1 TEC TLK1 TLR4 TMEM123 TRIM33 TRPM8 UNC13C VEGFC WNK1 XPO4 ZAP70

Gene list: A3KAW
